# ofloxacin BOSS

Organism: Homo sapiens
Source: Enrichr library DSigDB
Set type: genes related to a drug: targets, kinase assay hits, perturbation signatures and literature links
Resource: http://tanlab.ucdenver.edu/DSigDB/DSigDBv1.0/

Genes (38):
ACE, ALB, AMBP, ARCN1, ATP4A, BBS9, CASP3, CDT1, CSF2, CSH1, CYLD, CYP1A2, CYP2C19, CYP2C9, CYP2D6, CYP3A4, CYREN, DRD3, GCK, HSD17B10, IGLL2P, IGLL3P, IL6, KLK7, KSR1,
LDHA, LNPEP, MMP3, PITX1, PLXNA3, SERPINF2, SLC17A5, SLC5A7, SLC7A1, SLC9A6, SUMF2, TDP1, TNF
